Organism: Canis lupus familiaris
Source: Gene Ontology annotations
Aspect: cellular component
Evidence codes: IBA biological aspect of ancestor; IEA electronic annotation

Genes annotated directly (4):
- DEPDC5 (DEP domain containing 5, GATOR1 subcomplex subunit): colocalizes with, IEA
- KLHL15 (kelch like family member 15): colocalizes with, IEA | part of, IEA; IBA
- KLHL22 (kelch like family member 22): part of, IEA; IBA
- KLHL7 (kelch like family member 7): part of, IEA; IBA

Genes annotated directly: part of, IBA; IEA (18):
- KLHL35 (kelch like family member 35)
- KLHL42 (kelch like family member 42)
- KLHL24 (kelch like family member 24)
- KCTD2 (potassium channel tetramerization domain containing 2)
- KLHL2 (kelch like family member 2)
- KEAP1 (kelch like ECH associated protein 1)
- KCTD13 (potassium channel tetramerization domain containing 13)
- KLHL8 (kelch like family member 8)
- KCTD17 (potassium channel tetramerization domain containing 17)
- KCTD5 (potassium channel tetramerization domain containing 5)
- KBTBD8 (kelch repeat and BTB domain containing 8)
- KBTBD2 (kelch repeat and BTB domain containing 2)
- ENC1 (ectodermal-neural cortex 1)
- KLHL41 (kelch like family member 41)
- KBTBD6 (kelch repeat and BTB domain containing 6)
- KCTD10 (potassium channel tetramerization domain containing 10)
- KLHL21 (kelch like family member 21)
- KLHL25 (kelch like family member 25)

Genes annotated directly: part of, IBA (14):
- KLHL10 (kelch like family member 10)
- KLHL30 (kelch like family member 30)
- KBTBD12 (kelch repeat and BTB domain containing 12)
- KLHL18 (kelch like family member 18)
- ELOB (elongin B)
- KLHL32 (kelch like family member 32)
- KLHL36 (kelch like family member 36)
- KLHL38 (kelch like family member 38)
- KLHL6 (kelch like family member 6)
- KLHL40 (kelch like family member 40)
- KLHL4 (kelch like family member 4)
- KLHL29 (kelch like family member 29)
- KLHL17 (kelch like family member 17)
- KLHL11 (kelch like family member 11)

Genes annotated directly: part of, IEA (8):
KBTBD13, PEF1, GLMN, KLHL13, KLHL20, SPOP, TNFAIP1, SPOPL

GO term: Cul3-RING ubiquitin ligase complex
A ubiquitin ligase complex in which a cullin from the Cul3 subfamily and a RING domain protein form the catalytic core; substrate specificity is conferred by a BTB-domain-containing protein.
Identifier: GO:0031463
Synonyms: BC3B complex; BCR3 complex; CDL3 complex; CRL3 complex; cullin-RING ligase 3
Parent terms: is a cullin-RING ubiquitin ligase complex
